ironman
Homo sapiens, Harmonizome dataset GeneRIF Biological Term Annotations

Set type: biological term
Association: gene-biological term associations from literature-supported statements describing functions of genes
Measurement: association by literature curation

Genes (9):
- ACTN3 (actinin alpha 3)
- AVPR2 (arginine vasopressin receptor 2)
- BDKRB2 (bradykinin receptor B2)
- COL6A1 (collagen type VI alpha 1 chain)
- IL6 (interleukin 6)
- MAOA (monoamine oxidase A)
- NOS3 (nitric oxide synthase 3)
- SLC6A4 (solute carrier family 6 member 4)
- TFRC (transferrin receptor)
